# semicircular canal formation

Organism: Danio rerio
Source: FishEnrichr library Phenotype GeneRIF Predicted zscore
Set type: genes predicted for the term from their co-expression with genes already linked to it

Genes (120):
ahctf1, ajuba, akap12b, apela, arf5, asb11, aspm, aurka, aurkb, axin1, bms1, brca2, caprin2, ccnd1, cdc25b, cdc6, cdh1, cdk2, cdt1, cfdp1, chd7, cnot8, cnp, ctcf, ctnna1,
cyp11a1.1, cyp26a1, ddx27, ddx39ab, dhx16, dkc1, dpy30, dtl, dvl2, elavl1a, epb41l5, epcam, esco2, etv4, ezh2, fbl, fdx1, fgfr1a, foxi1, fzd7b, gar1, gdf3, gpc4, gsc, gspt1l,
hcfc1a, her5, her7, id1, irag2, jmjd6, kri1, lft1, lnx2b, mapk14a, metap2b, mtrex, mylipa, nanog, ncapd2, ncaph, nipblb, nop10, nucleolin, nus1, pak4, pard6gb, plk1, pnn, pou5f3,
prmt6, pwp2h, rac1a, racgap1, rarab, rbmx, rbpja, ror2, rrm2, ryk, sae1, sall4, sass6, selenoh, sfrp1a, slc43a1a, smad5, smarca4a, smo, snai1a, snu13b, snw1, sox11b, sox19b, sox3,
ssrp1a, st14a, stm, tbp, tbx16, tdgf1, tjp3, tmprss4a, tnpo2a, top2a, tp53, ttk, uhrf1, unga, vangl2, vgll4l, vox, vrtn, wdr43, wnt11
